Organism: Mus musculus
Source: miEAA, miRWalk GO mature

microRNAs (10):
- mmu-miR-15a-5p
- mmu-miR-17-5p
- mmu-miR-1a-3p
- mmu-miR-223-3p
- mmu-miR-301b-3p
- mmu-miR-30e-5p
- mmu-miR-335-5p
- mmu-miR-362-5p
- mmu-miR-425-5p
- mmu-miR-758-3p

microRNA set: GO0045445 myoblast differentiation
